Transcription factor: DRAP1 (DR1 associated protein 1)
Species: Homo sapiens
Database: ChEA3 tissue library, heart
Content: genes co-expressed with the factor in samples of this tissue

Co-expressed genes (300):
CLPP, HRAS, MPG, TBCB, GPX1, METTL26, CHMP1A, NFKBIL1, STX10, OXLD1, CD320, CDC37, MAP2K2, LAMTOR1, SNAPC2, ARL8A, BRMS1, MRPL28, PPP1R14B, RBM42, TSSC4, TPRA1, R3HDM4, SLC39A3, LAGE3,
PFDN2, WDR83OS, MRPL43, SMPD2, FKBP2, IFI27L2, ISOC2, MRPS34, GNB2, SART1, DOHH, ARF5, CCM2, HSD17B10, SIRT6, C19orf53, NOC2L, CARD19, FKBP8, CTU2, PSMD13, NAA10, PEF1, GPR137, GUK1,
C11orf68, DGCR6L, FAM50A, RPUSD1, BABAM1, GIPC1, GDI1, ZFPL1, EIF5A, TRABD, ZNF787, CDIPT, PEX16, NHP2, AIP, SSNA1, CHLSN, SURF2, RPS6KA4, RPS19BP1, BCAP31, PSMB6, CD2BP2, CUEDC2, TADA3,
PFDN6, NELFB, ZFTRAF1, SF3B5, ATP6V0B, TPD52L2, URM1, FLYWCH2, KCTD17, PPP1CA, RHOC, WRAP73, GFUS, FBXL15, ZNHIT1, EIF3G, RANGRF, EMC6, CDC34, ABHD8, PSMD3, UBL5, RNF181, B3GAT3, YIF1B,
TMEM115, DDX49, ATAD3A, SMIM29, SDHAF1, ZFAND2B, FPGS, ADRM1, MRPL54, SSU72, TRMT61A, PIN1, COMMD5, PSMC5, ITPA, MBD3, RABEP2, AGAP3, PSMB5, PTDSS2, SCAF1, RABAC1, TAX1BP3, GLI4, TUSC2,
FAM234A, DNPH1, BOP1, SLC75A1, AURKAIP1, PSMC3, TRIR, MRPL49, LSM10, AUP1, TBL3, PPP1R37, TMEM250, COA4, CDK9, PREB, TSPAN17, B4GALT2, TMEM222, BAK1, EGLN2, RFNG, POLD2, DNAL4, RHOG,
RNF113A, LRP3, CHMP2A, COPE, UBL7, DHPS, CCDC51, ANTKMT, NDUFAF8, BOLA2B, UBAC2, PPP1R7, RBCK1, SCAND1, PUF60, VPS28, PSMB4, THAP4, CCDC106, CCDC124, UQCC4, CCS, LMAN2, ZNF408, PMPCA,
TNIP2, UBTD1, MPND, ACD, AGTRAP, KPTN, DYNLRB1, YIF1A, NCLN, SLC27A4, NOSIP, TMED1, CIAO2B, SLC33A2, SDF4, GTPBP6, DPM2, PNKP, MRPS26, SLC66A2, SELENOO, GSK3A, KRT10, UCK1, FASTK,
FAM89B, UXT, STX5, RAB40C, TMEM203, SLC39A1, BORCS6, TIMM10, ERCC1, DDA1, ABHD12, JOSD2, MCRIP1, HSPBP1, POP7, SAC3D1, RABGGTA, ZNF511, SIGIRR, RING1, ELP6, ERI3, SPATA2L, ZNF580, EIF3I,
DCTN3, AP2M1, UBALD1, GRB2, FO538757.1, CTBP1, DDT, REXO1, COASY, SLX9, POLR2I, ARMC6, SHARPIN, NT5C, LRRC14, IGSF8, IKBKG, PIP4P1, ARHGDIA, TMEM208, INTS15, CHMP7, USP20, GPAA1, RHBDD3,
LYPLA2, DUS1L, DPP7, GADD45GIP1, TMEM150A, DYNC2I2, RAB24, PHETA1, CENPB, PRELID1, MRPS12, DHX16, CHPF, TIMM17B, DRG2, FDX2, REXO4, COPS7A, CLIC1, ZMAT5, GIT1, SIVA1, PDE6D, NUDT2, ZFYVE19,
GNA11, NR1H2, ZNF598, FAM3A, AKT1S1, MEPCE, TESK1, ZMYND19, IL17RE, BORCS8-MEF2B, ELOB, BAD, DUSP23, RGS19, OGFOD3, TST, PPP4C, COMMD7, DCTPP1, RRAGA, RRS1, NUDC, SZRD1, GPS1, ZBTB22
